GeneRIF Biological Term Annotations
Organism: Homo sapiens
Source: Harmonizome
Statements describing functions of genes distilled from biomedical publications

E2F4, RBL2 (p130e2f4)
ESR2, TTPA (tocopherol)
BCL6, MYC (t38)
APOE, GBA1, GOSR1, GRB2, SNAP25 (snap; Interacting selectively and non-covalently with both N-ethylmaleimide-sensitive fusion protein (NSF) and a cis-SNARE complex (i.e. a SNARE complex in which all proteins are associated with the same membrane) and increasing the ATPase activity of NSF, thereby allowing ATP hydrolysis by NSF to disassemble the cis-SNARE complex. (Gene Ontology, GO_0005483))
HLA-DQB1, HLA-DRB1, IGF1, PPARG, SERPINE1 (orbitopathy)
TGFB1, TLR2, TLR4 (sporothrix)
DBI, HMGCR, HMGCS1, PPARG (acbp)
BCL2, MYC (myc8q24)
GBA2, PECAM1 (nonlysosomal)
ABCB1, CYP2D6 (codeine; A morphinane alkaloid found in the opium poppy, Papaver somniferum var. album; has analgesic, anti-tussive and anti-diarrhoeal properties. (Chemical Entities of Biological Interest Ontology, CHEBI_16714))
RNF139, SCAP, SREBF2 (trc8)
MIR205, MIR21 (mir2053p)
ASNS, ASPG, ASRGL1, GRIA1, HLA-DRB1 (asparaginase)
KCNK9, SLC2A10 (p00027)
ADORA2A, IL6, PER1 (wake)
DAAM1, FHOD1, FMNL3, NCKIPSD (fh2)
H4C16, PIH1D1, SMARCB1 (snf5)
ALOX12B, ALOXE3, CYP4F22, LORICRIN, TGM1 (collodion)
HSD17B4, IL6 (t15a)
ELANE, GFI1, N4BP2L2 (pfaap5)
NOTCH1, NOTCH2, RBPJ (suh)
BDNF, SLC6A4 (phobic)
CCL2, IL6 (aluminium)
HPRT1, PRPS1, UMOD (hyperuricemic)
APOA1, APOA5, APOE, LIPC, LPL, PPARG (s19w)
ATIC, GART (transformylase)
HYOU1, OSBPL8, SAA1 (orp)
PRKCA, PRKCSH, PRKCZ, SNAR-E, STXBP1, STXBP3 (munc18c)
DAG1, FKRP, FKTN, POMT1, POMT2 (fukutin)
AKR1B10, SIRT3, TP53 (salvaging)
